Set: Polydactyly
Species: Homo sapiens
Database: Harmonizome dataset DisGeNET Gene-Disease Associations
Link: https://www.disgenet.org/browser/0/1/0/C1395852
Set type: disease
Association: gene-disease associations curated from genetic association studies
Measurement: genetic association by data aggregation from genome-wide association and other genetic association studies

Genes (243):
B9D2, TMEM107, LMBR1, UQCC2, EVC, TBX1, AGO2, NPHP3, POU1F1, MBTPS2, DKK1, CDCA7, TBX5, CKAP2L, SPINT2, SEC24C, TSLIG3C, CEP164, RAB34, ALX3, NKX2-5, FGFR2, SALL1, TRIM32, FOXA2,
HOXD13, CEP41, SC5D, ABCA12, SDCCAG8, TFAP2A, FAM149B1, PROM1, EP300, TCTN2, LAMC2, INTU, CFAP418, PIGX, HPD, ALMS1, SMO, NSD2, CEP290, PTCH1, PIK3R2, TGIF1, SALL4, IQCE, MKKS,
BBS1, CREBBP, TCTN3, KIF3A, ARMC9, ADNP, GRM5, PUF60, CCDC28B, ZDHHC24, TXNDC15, ZNF141, PNPLA3, LHX4, PORCN, VSX1, CC2D2A, SMAD4, TMEM138, ALX4, IFT88, MKS1, FREM2, COMT, GGA2,
EFTUD2, GJA1, KATNIP, AHI1, DACT1, TCTN1, GP1BB, JMJD1C, CCN6, PDSS1, DDX59, TMEM237, ZNF423, LRP4, HOXA13, IFT54, CSPP1, BBS9, BHLHA9, MEGF8, BBS10, TULP3, DYNC2I2, UCN2, BBS5,
TTC21B, CEP55, DYNLL1, TBX22, FGF10, GDF5, KIAA0586, IFT57, MIPOL1, BBS12, UBE3B, BRD2, RREB1, PIBF1, SKI, IFT74, IFT52, B9D1, WT1, LBR, RBM10, GABRD, WDR35, RANGAP1, GPC3,
OFD1, GATA6, PITX1, IFT172, TMEM67, TGFB1, CILK1, FRAS1, TWIST1, TBX3, BBS2, HIRA, PIK3CA, ARL13B, LZTFL1, CTU2, KCNAB2, SAG, WNT10B, USP9X, BMP4, ANPEP, CCND2, IFT80, DYNLT2B,
KIAA0825, TRAPPC3, INPP5E, C2CD3, NEK1, CEP120, PTCH2, SUFU, FGFR3, OXA1L, PDE6D, TMEM216, AKT3, IL10, EVC2, GLI2, SHH, GRIP1, DYNC2H1, CIBAR1, TULP1, HNRNPK, HYLS1, KIF7, CHN1,
ARL6, PHF8, IFT140, DYNC2I1, IFT81, RAB23, PROP1, FBLN1, DHCR7, KPNA4, DYNC2LI1, PRDM16, ZBTB16, TMEM231, PCBD1, PSD, ALB, HESX1, BBS7, CD96, ELN, ARMC8, NCAPG2, RPGRIP1, IGF1,
CPLANE1, GLI3, ZSWIM6, ARL3, LETM1, BBS4, CRB2, PAX6, WDPCP, GLI1, FGFR1, IFT27, SHANK3, PTEN, PNPLA6, MAFB, CSF2, TTC8, RPGRIP1L, CEP104, NELFA, KIAA0753, OTX2, UFD1, ZIC2,
CEP19, ARVCF, DISP1, CRMP1, WNT7A, SMOC1, IFT43, FBXW11, NKX2-6, GPC4, CENPF, COL25A1, RERE, TFAP2B, STAG2, STKLD1, MME, EBP
